Organism: Homo sapiens
Source: MSigDB 2026.2.Hs, Reactome pathways

Members (46):
- PSMA6 (proteasome 20S subunit alpha 6)
- PSMB4 (proteasome 20S subunit beta 4)
- CSNK2B (casein kinase 2 beta)
- PSMD13 (proteasome 26S subunit, non-ATPase 13)
- PSMD11 (proteasome 26S subunit, non-ATPase 11)
- PSMD12 (proteasome 26S subunit, non-ATPase 12)
- PSMB3 (proteasome 20S subunit beta 3)
- PSMB7 (proteasome 20S subunit beta 7)
- CSNK2A1 (casein kinase 2 alpha 1)
- SEM1 (SEM1 26S proteasome subunit)
- PSMD3 (proteasome 26S subunit, non-ATPase 3)
- PSMA2 (proteasome 20S subunit alpha 2)
- RBX1 (ring-box 1)
- PSMD7 (proteasome 26S subunit, non-ATPase 7)
- PSMB1 (proteasome 20S subunit beta 1)
- PSMD1 (proteasome 26S subunit, non-ATPase 1)
- PSMB2 (proteasome 20S subunit beta 2)
- PSMA4 (proteasome 20S subunit alpha 4)
- PSMD14 (proteasome 26S subunit, non-ATPase 14)
- PSMD6 (proteasome 26S subunit, non-ATPase 6)
- UBB (ubiquitin B)
- PSMA3 (proteasome 20S subunit alpha 3)
- PSMC2 (proteasome 26S subunit, ATPase 2)
- SPOP (speckle type BTB/POZ protein)
- PSMA5 (proteasome 20S subunit alpha 5)
- CCND1 (cyclin D1)
- YWHAG (tyrosine 3-monooxygenase/tryptophan 5-monooxygenase activation protein gamma)
- RPS27A (ribosomal protein S27a)
- PSMC5 (proteasome 26S subunit, ATPase 5)
- PSMC4 (proteasome 26S subunit, ATPase 4)
- CDK4 (cyclin dependent kinase 4)
- CSNK2A2 (casein kinase 2 alpha 2)
- PSMA1 (proteasome 20S subunit alpha 1)
- PSMD8 (proteasome 26S subunit, non-ATPase 8)
- UBC (ubiquitin C)
- PSMC6 (proteasome 26S subunit, ATPase 6)
- ADRM1 (ADRM1 26S proteasome ubiquitin receptor)
- CD274 (CD274 molecule)
- PSMA7 (proteasome 20S subunit alpha 7)
- PSMB6 (proteasome 20S subunit beta 6)
- PSMD2 (proteasome 26S subunit ubiquitin receptor, non-ATPase 2)
- CUL3 (cullin 3)
- PSMB5 (proteasome 20S subunit beta 5)
- PSMC1 (proteasome 26S subunit, ATPase 1)
- UBA52 (ubiquitin A-52 residue ribosomal protein fusion product 1)
- PSMC3 (proteasome 26S subunit, ATPase 3)

Set: REACTOME_SPOP_MEDIATED_PROTEASOMAL_DEGRADATION_OF_PD_L1_CD274
SPOP-mediated proteasomal degradation of PD-L1(CD274)
Exact source: R-HSA-9929491
